Organism: Homo sapiens
Source: Harmonizome dataset Pathway Commons Protein-Protein Interactions
Set type: interacting protein
Association: protein-protein associations from low-throughput or high-throughput protein-protein interaction data
Measurement: association by data aggregation

Genes (29):
ATP5F1A, ATP5F1B, CDKN1A, CMYA5, GRN, HERC2, HSP90B1, HSPA1L, HSPA5, HSPA9, HSPD1, KMT2A, MAP2K5, MTMR2, NCAPD2, NRF1, PDPK1, PGAP1, PITPNA, PMS1, RIF1, SIRT3, SIRT7, SUV39H1, TNFSF11,
TTF2, UBC, UGDH, UQCRH

Set: SBF1
SET binding factor 1. This gene encodes a member of the protein-tyrosine phosphatase family. However, the encoded protein does not appear to be a catalytically active phosphatase because it lacks several amino acids in the catalytic pocket. This protein contains a Guanine nucleotide exchange factor (GEF) domain which is necessary for its role in growth and differentiation. Mutations in this gene have been associated with Charcot-Marie-Tooth disease 4B3. Pseudogenes of this gene have been defined on chromosomes 1 and 8. [provided by RefSeq, Dec 2014] (NCBI Entrez Gene Database, 6305)
Link: http://www.ncbi.nlm.nih.gov/gene/6305
